Gene set: 16373702-Table1a
Species: Homo sapiens
Database: Enrichr library GeneSigDB
Study: PMID:16373702
Set type: gene signatures transcribed from tables of published papers
Resource: https://pubmed.ncbi.nlm.nih.gov/22110038/

Genes (19):
- APOC1 (apolipoprotein C1)
- APOE (apolipoprotein E)
- C1S (complement C1s)
- CCL18 (C-C motif chemokine ligand 18)
- CCL2 (C-C motif chemokine ligand 2)
- CCN2 (cellular communication network factor 2)
- CD14 (CD14 molecule)
- CLU (clusterin)
- CXCL13 (C-X-C motif chemokine ligand 13)
- FN1 (fibronectin 1)
- IGFBP7 (insulin like growth factor binding protein 7)
- LRG_1
- LRG_2
- LRG_3
- LUM (lumican)
- PLTP (phospholipid transfer protein)
- RARRES1 (retinoic acid receptor responder 1)
- SERPING1 (serpin family G member 1)
- UBD (ubiquitin like modifier D)
